gene expression level high WBPhenotype:0000135
Caenorhabditis elegans, WormEnrichr library Phenotypes WormBase 2018

Set type: genes associated with a phenotype

Genes (46):
Y32F6B.8, daf-8, daf-3, sex-2, ufd-2, ceh-1, rpn-10, ceh-39, F47F6.11, let-7, atl-1, nhr-25, ucp-4, dpy-21, C05G5.7, gld-1, eff-1, daf-12, dpy-10, nhr-23, acy-3, lin-42, lin-41, apl-1, hsb-1,
eak-7, gcn-1, daf-2, egl-18, atf-2, mir-64, ceh-17, elo-5, sex-1, dpy-9, osm-11, tlf-1, lin-29, mir-65, pek-1, akt-1, nhr-49, prdx-2, hbl-1, egl-9, hizr-1
